# hsa-miR-3176

Organism: Homo sapiens
Source: Harmonizome dataset TargetScan Predicted Conserved microRNA Targets
Set type: microRNA
Association: target gene-microRNA associations predicted using conserved miRNA seed sequences
Measurement: association by computational motif search

Genes (308):
CCNDBP1, COL4A4, OSMR, PPP1R12A, PLEKHG7, ADGRL3, TFAP2E, RABEP2, SNHG28, HSPB8, CMTM6, S100A2, SYT13, GREM1, TENM1, SVOP, MCMBP, POLR3D, MEA1, MYLK2, C16orf82, LDLRAD4, AVPR1B, KSR2, GALNT14,
PRDX2, PAQR7, CNPY4, NUPR1, ADD2, ZYG11B, SEPHS2, SLC12A6, KLHL40, TRPM8, DISP2, FAM178B, UBQLN4, SETDB2, PPP1R37, FKRP, PKIG, SOX17, SPHK1, SLC39A7, ZBTB7C, ZNF618, SCNN1G, PHF13, UQCR10,
MED9, PRICKLE2, PES1, ERBIN, KCNC4, SLC45A3, PLOD1, LMX1A, STARD7, FAM219B, RILPL1, DIAPH1, SLC15A1, RIMOC1, ONECUT2, DST, SAR1A, FGF9, TSPAN14, IL33, OCRL, RALY, G6PC1, CADM1, DSTN,
CALB1, ANKS6, PTPN7, DOCK3, KCTD11, FHIP2B, MARCKSL1, MRPL49, PLA2G5, SCUBE3, CDC50A, ERBB4, PEA15, PIGH, ALKBH5, ST6GALNAC3, CLCN5, CLEC4F, SPRY3, FCHSD2, ARHGEF3, KDM5C, UNC45B, LVRN, SYNJ2BP,
PKM, DYRK2, ETS1, TMEM260, SLC25A14, FAT4, AP2M1, APBA1, GRB7, IRF2BPL, HDGF, SMAGP, FLI1, CMC4, AFG2A, IRS1, HOXD13, CACNA1C, ZC3H12C, TBKBP1, KCNJ2, TRPC7, FBXO45, CNOT2, ETV1,
RABGAP1, TEC, ANKRD13A, SLC39A13, SH2B3, NOD2, RAP1GAP, AGFG2, MAP3K3, TRAFD1, URM1, VWA5B1, CELF1, ARHGEF12, AXIN1, MAPK14, C6orf132, DACT3, CORO1C, CBX7, RIMS1, MMP14, BAG1, MYORG, PIAS3,
REEP2, UBP1, CAPS, AREL1, RETREG3, GLIS3, CNOT6, C7, CNBP, SLC2A6, PAG1, TNFSF12, POC1A, GIT1, SPACA4, WDR48, SMAD4, CRB2, CASP2, TMEM221, GSG1L, CTIF, PLXNA2, SNRK, GRIPAP1,
ITGA5, PSEN1, MAP4K4, PITPNM2, GNAZ, SRL, OSBPL9, SLC23A2, TRIM3, MGAT3, INO80D, PDCD7, RNASE13, PTPRT, CCND1, SCARF1, NUDT3, RPS10-NUDT3, RBM14, CHD5, PRIMA1, ZNF579, ADNP, IRF1, SLC31A1,
BAHD1, MMP15, BCAT1, TMUB2, SEPSECS, NCOA3, MAZ, SHF, CD5, KLHDC10, MAX, CHD2, HEG1, TNFRSF8, CRISPLD1, FBXL19, AKAP13, KCNK5, KLHL31, CACNB3, ZNF280C, YPEL1, NCOA1, SP4, NYNRIN,
UBTF, CDK16, AQP2, TPM3, MMP24, AKNA, NXPH3, IGFBP5, EDC3, BCL2L2, COLGALT2, SSH3, BCL9L, CORO2B, PKHD1, SLC6A17, GPD1, NXN, CBX5, B4GALT1, MED19, FOSL2, LUZP1, VSIR, IYD,
PTPRF, DCP1A, JPH2, UBALD1, VSX2, IGF1R, PACS1, PRRC2B, SELENOI, PIK3R3, SPTY2D1, DSTYK, PLCB3, LMX1B, PEX26, TCL1A, TRABD2B, NUFIP2, IGF2BP1, GDF11, PODXL, PTPN5, GATA2, SDK1, TRIM44,
STC2, CD47, STRN, ZNF512B, ANTXR1, CYTH3, PLEKHM3, ARK2N, PPME1, SEMA3G, GPR173, ZBTB7B, LIMD1, SLC48A1, C10orf105, HIPK2, SSH2, HIC2, SEPTIN9, DVL3, ZNF592, ABCB8, KIF1A, RAB11FIP4, BACE1,
DUSP4, MYO1D, ZC3H7B, MSI1, SH2D5, RND2, ZFTA, TMEM132E-DT

Link: http://www.targetscan.org/cgi-bin/targetscan/vert_70/targetscan.cgi?mirg=hsa-miR-3176
